GO term: Cdc73/Paf1 complex
Species: Candida albicans SC5314
Database: Gene Ontology annotations
Description: A multiprotein complex that associates with RNA polymerase II and general RNA polymerase II transcription factor complexes and may be involved in both transcriptional initiation and elongation. In Saccharomyces the complex contains Paf1p, Cdc73p, Ctr9p, Rtf1p, and Leo1p.
Identifier: GO:0016593
Synonyms: Paf1 complex; Paf1p complex
Parent terms: is a transcription elongation factor complex; part of RNA polymerase II, holoenzyme
Aspect: cellular component
Evidence codes: IBA biological aspect of ancestor

Genes annotated directly: part of, IBA (4):
CAALFM_C208630CA, CDC73, CTR9, RTF1
